SAOS-2
Homo sapiens, Harmonizome dataset COSMIC Cell Line Gene Mutation Profiles

Human osteogenic sarcoma, established from the primary osteogenic sarcoma of an 11-year-old Caucasian woman in 1973. (BRENDA Tissue and Enzyme Source Ontology, BTO_0000971)

Set type: cell line
Association: gene-cell line associations by mutation of gene in cell line
Measurement: gene mutation by data aggregation

Genes (422):
A4GALT, ABCA4, ABCA5, ABCA6, ABCA9, ABHD1, ABHD17B, ACADVL, ACCSL, ACIN1, ADAMTS1, ADGRF1, ADGRG4, ADGRL3, ADIG, AKAP4, AKR7A3, ALDH8A1, ANKRD11, ANO7, AP3D1, ARAP2, ARHGAP30, ARHGAP32, ARHGAP36,
ARHGEF12, ARL6IP5, ARSG, ASB10, ASH1L, ATG4A, ATP7B, BACH1, BAHCC1, BARD1, BCAR3, BLTP1, BMPER, BMX, BNC1, BOC, BRS3, BTN1A1, CACNA1B, CAMTA1, CARS2, CASK, CASR, CASTOR1, CAVIN4,
CCDC88A, CCDC88B, CCNYL3, CD36, CD37, CD99L2, CDCA2, CDH18, CEACAM4, CELSR2, CEP170B, CEP290, CER1, CFHR3, CGA, CNGA1, CNGA3, CNGB1, CNTNAP1, COL17A1, CR1, CRISP3, CRLF3, CRTC2, CSMD1,
CSMD3, CUL7, CYP2A6, CYP2S1, CYP4F3, CYP7A1, CYTIP, DCHS2, DCP1B, DDX11, DDX39A, DENND3, DENND4A, DLL1, DLL3, DMBT1, DNAH11, DNAH3, DNAI3, DOCK10, DPP4, DPY19L3, DRAP1, DRD2, DSCAML1,
DSG1, DSP, DST, DYNC1LI1, DYNC2H1, ECPAS, EMILIN1, EML3, EPHB6, EPM2AIP1, ERVFRD-1, EVX2, F8, FAM133B, FAN1, FANCD2, FBLN1, FBN1, FBXO32, FBXO40, FERMT1, FGF12, FGFR1, FGGY, FKBP5,
FLNB, FLT3, FLT4, FMN1, FNBP1L, FRMD4A, FRMPD4, FTMT, FYCO1, GABRE, GAN, GANAB, GARRE1, GAS6, GC, GCLC, GDF3, GJC3, GLI2, GOLGA6A, GOLGB1, GPNMB, GPR62, GRM5, GRTP1,
GSK3A, GUF1, H2BW1, HAO2, HDAC5, HECTD1, HERC1, HKDC1, HLA-C, HLA-DQB2, HOOK2, HOXB8, IFIT1B, IFNAR2, IFT56, IGF2R, IGFLR1, IGLL5, IGSF10, IGSF9, IL16, IP6K3, IRS4, ISOC1, ITPR3,
ITSN1, JMJD1C, KALRN, KCNJ6, KDR, KIF1A, KIF26A, KIF7, KLHL26, KLK7, KMT2D, KRTAP10-1, KRTAP10-4, KRTAP21-3, KRTAP5-2, KRTDAP, L1CAM, LCA10, LGALS9C, LINGO4, LIPC, LPAR2, LRFN5, LRP3, LRRC40,
LRRC52, LRRC8B, MAGEC1, MAMDC2, MAML2, MANBA, MAP3K15, MAP4K3, MAPK8IP3, MAST2, MBD3L2, MCM5, MCM8, MCOLN2, MDC1, MDM2, MED7, MEFV, MFSD12, MGAM, MLH1, MPDZ, MRPL14, MSH5, MSH6,
MST1, MSTO1, MTHFD1, MUC12, MUC16, MUC20, MUC21, MUC4, MYLK3, MYO15A, MYO16, MYO19, MYO5A, MYO5C, MYSM1, MZF1, N4BP3, NAALADL2, NARS2, NBPF3, NDE1, NEBL, NEDD8, NEU1, NEURL4,
NFKBID, NHLRC4, NIBAN1, NKTR, NOMO1, NOSIP, NOSTRIN, NPAS3, NR3C2, NSD2, NUMA1, NUP107, ODF2L, OR10V1, OR2Z1, OR51B6, OR7A5, OR8B2, OTOP3, PCDHA12, PCDHB16, PCSK4, PDE11A, PDE1C, PDE4C,
PDPR, PEX7, PIF1, PIK3R2, PKD1, PKD1L2, PLEKHG1, PLSCR1, PLXNB3, POLR3A, POM121, PPEF2, PPL, PRAMEF12, PRDM15, PRDM2, PREX2, PRIMPOL, PRKACB, PRMT9, PRR23C, PRRC2C, PSG3, PSKH1, PSMA6,
PSMC5, PTPRN, PUM2, RABAC1, RAET1E, RALGPS1, RAVER1, RB1, REXO1, RGS9, RHOXF2, RIPOR2, RPSA2, RPTOR, RSPO2, RUNX2, SALL4, SCAF1, SCGB1C1, SEL1L3, SEMG1, SERPINA11, SERPINA12, SERPINA5, SERPINB13,
SERPINB3, SERTAD4, SH3GLB1, SH3TC1, SHROOM2, SIK3, SKP2, SLA2, SLC10A2, SLC22A8, SLC24A3, SLC26A5, SLC35G1, SLC35G5, SLC37A2, SLC37A4, SLC49A4, SLC4A8, SLC5A10, SLC6A16, SLC7A10, SLC7A14, SLIT1, SMARCA1, SMCHD1,
SNTG2, SOHLH1, SORCS1, SPATA31F1, SPEN, SPTBN5, SRM, SSTR3, SSX5, STAB1, STOX2, STX8, SYMPK, SYT10, TACC2, TAF5L, TANC2, TAOK3, TAS2R3, TENM2, TES, TG, TNN, TPH1, TRAK2,
TRAP1, TREM1, TRIM41, TRIOBP, TRMT10B, TRNT1, TRPC6, TSNAXIP1, TTC17, TTC29, TTC8, TTLL8, TTN, TUBGCP4, UBASH3A, UBE2O, UBE3B, UNC80, USH2A, USP37, VAV1, VIL1, VRK3, VTN, VWA5A,
WIPF3, WWC1, XKR5, XPNPEP2, YRDC, ZBTB49, ZMYM3, ZNF154, ZNF195, ZNF211, ZNF33B, ZNF423, ZNF43, ZNF451, ZNF530, ZNF544, ZNF549, ZNF699, ZNF808, ZNF831, ZNF837, ZNF98
